microRNA set: mir-15
Species: Mus musculus
Database: miEAA, miRBase Family precursor

microRNAs (5):
mmu-mir-15b, mmu-mir-16-1, mmu-mir-16-2, mmu-mir-15a, mmu-mir-195a
